Organism: Homo sapiens
Source: miEAA, NPInter mature

microRNAs (2):
hsa-miR-758-3p, hsa-miR-532-3p

microRNA set: PNPT1
